regulation of cell development
Mus musculus, miEAA, miRPathDB GO Biological process mature

microRNAs (6):
mmu-miR-135a-5p, mmu-miR-1948-3p, mmu-miR-3058-5p, mmu-miR-27a-5p, mmu-miR-135b-5p, mmu-miR-2861
